Relations of Homo sapiens KCTD1 in curated interaction databases, through Pathway Commons

KCTD1 interacts with BCAR1 (BioGRID) [PMID 33001583]; CEP97 (BioGRID) [PMID 30404837]; CTNNB1 (BioGRID) [PMID 24736394]; CUL3 (IntAct) [PMID 30190310]; EPM2AIP1 (IntAct/BioGRID) [PMID 25416956]; EXOSC1 (IntAct/BioGRID) [PMID 25416956, 32296183]; FXR1 (IntAct/BioGRID) [PMID 21653829]; KCTD15 (IntAct/BioGRID) [PMID 25416956, 29665387, 32296183]; KCTD3 (IntAct/BioGRID) [PMID 28514442, 33961781]; LMO1 (IntAct/BioGRID) [PMID 32296183]; LMO3 (IntAct/BioGRID) [PMID 25416956, 32296183]; LNX1 (IntAct/BioGRID) [PMID 25416956, 29892012, 32296183]; MORF4L2 (IntAct/BioGRID) [PMID 32296183]; NTAQ1 (IntAct/BioGRID) [PMID 25416956, 31515488]; PICK1 (IntAct/BioGRID) [PMID 32296183]; POLR1C (IntAct/BioGRID) [PMID 25416956, 32296183]; PRKAA2 (IntAct/BioGRID) [PMID 25416956]; PROP1 (IntAct) [PMID 23732115]; PSMA1 (IntAct/BioGRID) [PMID 25416956]; RECQL4 (BioGRID) [PMID 29229926]; S100P (BioGRID) [PMID 33961781]; SDCBP (IntAct/BioGRID) [PMID 25416956, 32296183]; SOX2 (BioGRID) [PMID 34732716]; TFAP2A (BioGRID) [PMID 19115315, 33000225]; TFAP2B (BioGRID) [PMID 19115315].
KCTD1 interacts with TFAP2C (BioGRID) [PMID 19115315]; TGM7 (IntAct/BioGRID) [PMID 32296183]; TRAPPC2 (IntAct/BioGRID) [PMID 25416956, 32296183]; TRAPPC2B (BioGRID) [PMID 25416956, 32296183]; UBASH3A (IntAct/BioGRID) [PMID 32296183]; UBE2I (BioGRID) [PMID 21516116, 25416956]; ZBTB25 (IntAct/BioGRID) [PMID 25416956].